GO term: TSC1-TSC2 complex binding
Species: Rattus norvegicus
Database: Gene Ontology annotations
Description: Binding to a TSC1-TSC2 complex.
Identifier: GO:0062078
Synonyms: tuberin sclerosis complex binding; tuberin-hamartin complex binding
Parent terms: is a protein-containing complex binding
Aspect: molecular function
Evidence codes: ISO sequence orthology

Genes annotated directly (1):
- Wdr45b (WD repeat domain 45B): enables, ISO
